Relations of Homo sapiens CCDC28B in curated interaction databases, through Pathway Commons

CCDC28B interacts with APEX1 (BioGRID) [PMID 28986522]; APP (BioGRID) [PMID 21244100, 21832049]; ARMC7 (IntAct/BioGRID) [PMID 32296183]; ATRIP (IntAct/BioGRID) [PMID 25416956]; BBS1 (IntAct/DIP) [PMID 16327777]; BBS2 (IntAct/DIP) [PMID 16327777]; BBS4 (IntAct/DIP) [PMID 16327777]; BBS5 (IntAct/DIP) [PMID 16327777]; BBS7 (IntAct/DIP) [PMID 16327777]; ENKD1 (IntAct/BioGRID) [PMID 32296183]; GRB2 (IntAct/BioGRID) [PMID 32296183]; HSPA1L (IntAct/BioGRID) [PMID 27173435]; IFT74 (IntAct/BioGRID) [PMID 27173435]; IFT81 (IntAct/BioGRID) [PMID 27173435]; LAGE3 (IntAct/BioGRID) [PMID 27173435, 33961781]; MKKS (IntAct/DIP) [PMID 16327777]; NAA30 (BioGRID) [PMID 33961781]; OSGEP (IntAct/BioGRID) [PMID 27173435, 28514442, 33961781]; PRAME (IntAct/BioGRID) [PMID 27173435]; PRKAB2 (IntAct/BioGRID) [PMID 32296183]; S100A2 (BioGRID) [PMID 33961781]; S100A4 (BioGRID) [PMID 33961781]; S100A6 (BioGRID) [PMID 33961781]; SCNM1 (IntAct/BioGRID) [PMID 32296183]; TRIM55 (BioGRID) [PMID 31391242].
CCDC28B interacts with TRIM63 (BioGRID) [PMID 31391242]; TTC8 (IntAct/DIP) [PMID 16327777]; UBL5 (IntAct/BioGRID) [PMID 32296183].